Mefenamic Acid Action Pathway
Homo sapiens, PathWhiz, Enrichment Map gene sets

Identifier: PW000261

Genes (29):
PTGDS, GGT1, CYP4F3, AKR1C3, PRXL2B, EPHX2, PTGS1, CYP4A11, CYP4F2, PLA2G4B, CYP2B6, ALOX12B, ALOX15, LTC4S, ALOX12, ALOX15B, ALOX5, PTGS2, CYP2J2, PTGIS, CYP2E1, GPX1, PTGES, CYP4F8, CBR1,
CYP2C8, CYP2U1, LTA4H, TBXAS1
